spongiotrophoblast
Homo sapiens, Harmonizome dataset TISSUES Text-mining Tissue Protein Expression Evidence Scores

The junctional zone of the mouse placenta consists of two main trophoblast populations, spongiotrophoblasts and glycogen cells (GCs), but the development and function of both cell types are unknown. (BRENDA Tissue and Enzyme Source Ontology, BTO_0005402)

Set type: tissue
Association: protein-tissue associations from automated text-mining of biomedical literature
Measurement: association by text-mining

Genes (135):
ASCL2, GJB3, ESRRB, GCM1, PCDH12, ESX1, HECTD1, WDFY1, TFEB, PRL, GJB5, EOMES, PLET1, PLAC1, FGF4, CDX2, SLC13A4, STOX1, TLE2, FBXW8, HAND1, HLA-E, SLC13A1, SLC26A2, CSH1,
CSH2, CUL7, SOCS3, FLT1, CNTN5, PITPNB, CRIM1, NCOA6, BIRC6, TLE3, CDKN1C, PLIN4, SLC26A7, SOX13, SLC2A3, CTNNA3, IGF2, CDX4, MAP4K2, PHLDA2, RBM15, USP18, MCM7, IRF6, INHBB,
STK3, MTNR1A, LGALS13, EMILIN1, HES3, PREP, GJA1, SLC27A4, STK26, CITED1, ELF5, COL5A1, HMX2, FST, DYNC1I2, INHBA, CITED2, DNMT3L, FOSL1, FSTL3, CDKN2C, CHRFAM7A, PALLD, SLC26A6, HOPX,
CDKN1B, HIF1A, FBLN1, EGLN3, COL4A1, SPINT1, ADRA2B, PSG9, PRDM1, HSD17B2, UNK, TIMP3, SLC26A3, TIMP2, CDH1, SLC27A1, PCSK6, JUNB, FGF5, NR2F2, PRLH, ACVRL1, KLF5, IL16, AKR1C1,
CDX1, ESRRA, CUL1, WDR20, CSF2, ISG15, TBX3, HGFAC, ARNT, PCSK7, GADD45B, FEN1, CSF3R, GPR162, UBE3A, NUMB, AHCY, LIFR, POU5F1B, IGFBP6, VHL, ITGAV, ENPEP, SOD3, EGFR,
FGF1, TFAP2A, PLIN2, CAMK2B, GFER, UMOD, POU5F1, CDC25A, HLA-B, GLB1
